ZNF33B (zinc finger protein 33B)
Homo sapiens, ChEA3, Enrichr query co-occurrence library

Content: the 300 genes that most often appear with the factor in gene lists submitted for enrichment analysis

Co-occurring genes (299):
ZNF33A, NCOA3, EGR1, LRIG1, BHLHE40, KLHL24, CTDSP2, HOOK2, DDIT4, HOOK1, AURKB, ZFP36L2, ARID5B, TXNIP, PXDN, SERPINB8, DDR2, HHAT, NFIA, ABLIM1, TP53INP1, SMIM29, ZNF518A, SGK1, CITED2,
PIK3R1, PBX1, PMAIP1, COLEC11, KAT6B, LCOR, SLC38A1, PKN1, CHD9, ADD3, PLK2, JMJD1C, SLC7A11, TRIB1, PDPK1, DHRS3, BTG1, CELSR1, SLC38A2, ITM2C, BAZ2B, CADPS2, ARHGAP42, NEDD4L, NFIB,
FOS, SOX4, ID3, CCNG2, BIRC3, SYNE2, NRIP1, ALCAM, MELTF, SESN1, ZNF608, AHNAK, ATF3, PNISR, TPM1, KLF4, SATB1, TMT1A, IVNS1ABP, CHEK2, JMY, PSIP1, GNPDA1, RHOB, ENC1,
ZNF248, DMTF1, DUSP5, NR4A2, REV3L, PCMTD2, EPRS1, VSIG2, LRRC8D, TSC22D1, TCF7L2, THBS1, FNBP1L, ARRDC3, VCAN, ASNS, RGS2, JUN, ZFHX3, DUSP6, POLR1B, PIGU, RBM47, IRS2, UTRN,
PDCD4, ZNF91, CREBRF, MLF2, STC2, CDKN1A, PTPN4, PHF3, GCA, TSC22D3, TNS3, KLF12, ZMYM2, NIBAN1, CHD6, PHGDH, ZFP36L1, ZC3H6, TRAF3, DDOST, POLR1G, CLDN1, SLC40A1, FOXP1, RFX3,
VAV3, BCL11A, KLF9, CDKN1B, DPYSL2, CCNG1, ATOSA, PRKCSH, KIF20B, CELF2, TRIM33, CCN2, NBEA, MYC, RESF1, PLPPR3, HECA, PLEKHA5, SLC7A5, STAG2, SLC39A10, FZD9, SSBP2, PTP4A3, GDF15,
CHML, RFX7, AHSA2P, IER3, CYP1B1, NREP, RSRP1, WSB1, DENND1B, RALGPS2, TET2, ABCA1, IGF1R, DUSP4, RORA, LUC7L3, ID2, KAT2B, TLE4, PTEN, CXCR4, DAPK1, DST, JAG1, PTBP3,
ZNF644, CD44, EPHA4, PDE4DIP, TGFBR3, ZNF195, CFLAR, GASK1B, RNF144B, ANKRD12, VEGFA, NEAT1, TRIM8, RB1CC1, HNRNPU, SMAD7, PSAT1, ZNF397, ZNF83, ITPR2, OGT, FOXN3, BCL2L11, PRKACB, PGM2L1,
FEM1C, SMARCA2, C2CD5, MTF2, E2F7, MAP3K1, CPA4, AKAP9, CDC7, OGA, AHNAK2, PRNP, MBNL1, NUPR1, MYLIP, ANXA1, N4BP2, DDAH1, NIPAL3, CLK4, MXI1, ZNF280D, TBL1XR1, ADGRL2, TTC14,
GADD45A, MYO5C, ANK3, GATD3, ZNF493, ZMAT3, MCM2, N4BP2L2, PRSS23, NRP1, SIRT1, MBNL2, VPS13A, ZNF302, FLNB, PLCB4, CDK6, NR2F2, GCC2, CEBPD, IL6R, BCL2, EFNA1, PTBP2, MBD1,
ATM, F2R, MAP3K8, RAB11FIP2, CHAF1B, SMAD3, NFKBIA, OXR1, ZNF107, RABGAP1L, PCMTD1, TBC1D9, ADGRG6, NR1D2, ABCB1, IFI16, FANCA, LDLR, KITLG, RHOBTB3, FBXO32, LRATD2, CALCOCO1, CDC42EP3, BTG2,
RCOR3, NMT2, PATJ, PNRC1, CALD1, MEIS1, SVIL, IFIT1, TBC1D8, MACF1, CPEB2, DDX60, BCL6, BRWD1, YPEL5, JARID2, CAPN2, ATP1B1, SPRY1, SMC2, ADM, SENP6, JUP, PLPP3
